Organism: Rattus norvegicus
Source: Gene Ontology annotations
Aspect: molecular function
Evidence codes: IEA electronic annotation

Genes annotated directly (1):
- Auh: enables, IEA

GO term: itaconyl-CoA hydratase activity
Catalysis of the reaction: citramalyl-CoA = itaconyl-CoA + H2O.
Identifier: GO:0050011
Parent terms: is a hydro-lyase activity
